Organism: Homo sapiens
Source: miEAA, NPInter mature

microRNAs (81):
hsa-miR-3166, hsa-miR-513c-5p, hsa-miR-552-3p, hsa-miR-6884-5p, hsa-miR-541-3p, hsa-miR-362-3p, hsa-miR-297, hsa-miR-3064-5p, hsa-miR-20b-3p, hsa-miR-449c-3p, hsa-miR-4288, hsa-miR-2114-3p, hsa-miR-149-3p, hsa-miR-1183, hsa-miR-647, hsa-miR-30b-3p, hsa-miR-22-3p, hsa-miR-513b-5p, hsa-miR-3119, hsa-miR-376a-5p, hsa-miR-509-3p, hsa-miR-193b-3p, hsa-miR-4268, hsa-miR-1207-3p, hsa-miR-4306,
hsa-miR-423-3p, hsa-miR-34b-3p, hsa-miR-148b-3p, hsa-miR-449a, hsa-miR-185-3p, hsa-miR-1206, hsa-miR-877-3p, hsa-miR-485-3p, hsa-miR-612, hsa-miR-3147, hsa-miR-876-3p, hsa-miR-3120-3p, hsa-miR-3177-3p, hsa-miR-379-3p, hsa-miR-632, hsa-miR-1324, hsa-miR-412-3p, hsa-miR-606, hsa-miR-3170, hsa-miR-6504-5p, hsa-miR-1236-3p, hsa-miR-449b-3p, hsa-miR-125b-1-3p, hsa-miR-767-3p, hsa-miR-25-3p,
hsa-miR-4259, hsa-miR-1184, hsa-miR-3184-5p, hsa-miR-520a-3p, hsa-miR-2276-3p, hsa-miR-940, hsa-miR-668-3p, hsa-miR-2116-3p, hsa-miR-657, hsa-miR-4308, hsa-miR-525-3p, hsa-miR-3154, hsa-miR-4286, hsa-miR-628-3p, hsa-miR-4266, hsa-miR-4297, hsa-miR-3122, hsa-miR-544b, hsa-miR-92a-2-5p, hsa-miR-216a-3p, hsa-miR-124-3p, hsa-miR-509-3-5p, hsa-miR-664a-3p, hsa-miR-3142, hsa-miR-654-3p,
hsa-miR-600, hsa-miR-1265, hsa-miR-329-3p, hsa-miR-1278, hsa-miR-411-3p, hsa-miR-574-3p

microRNA set: PEA15
